# TG(16:1(9Z)/22:4(7Z,10Z,13Z,16Z)/20:2n6)

Organism: Homo sapiens
Source: Harmonizome dataset HMDB Metabolites of Enzymes
Set type: metabolite
Association: protein-metabolite associations by manual literature curation
Measurement: association by literature curation

Genes (34):
CEL DGAT1 LIPC PNLIPRP2 MGLL CPT1A PLB1 PNLIP CPT2 LIPE MOGAT3 LPL MOGAT2 MOGAT1 PNPLA3 APOA1 DGAT2 APOB PNPLA4 CES1 P4HB APOC3 CPT1B LIPA APOA4
PNLIPRP1 LIPF SLC27A1 APOA5 CETP LIPG CD36 MTTP APOE

Link: http://www.hmdb.ca/metabolites/HMDB48884
